Organism: Homo sapiens
Source: Harmonizome dataset GAD Gene-Disease Associations
Set type: disease
Association: gene-disease associations curated from genetic association studies
Measurement: genetic association by data aggregation from genome-wide association and other genetic association studies

Genes (8):
- ACE (angiotensin I converting enzyme)
- CYP2C9 (cytochrome P450 family 2 subfamily C member 9)
- F2 (coagulation factor II, thrombin)
- F5 (coagulation factor V)
- GP1BA (glycoprotein Ib platelet subunit alpha)
- LPA (lipoprotein(a))
- MTHFR (methylenetetrahydrofolate reductase)
- XK (X-linked Kx blood group antigen, Kell and VPS13A binding protein)

Gene set: thromboembolism
The formation of a blood clot inside a blood vessel that subsequently travels through the blood stream from the site where it formed to another location in the body, generally leading to vascular occlusion at the distant site. (Human Phenotype Ontology, HP_0001907)
